GO term: ATP-dependent diacylglycerol kinase activity
Species: Nakaseomyces glabratus CBS 138
Database: Gene Ontology annotations
Description: Catalysis of the reaction: a 1,2-diacyl-sn-glycerol + ATP = a 1,2-diacyl-sn-glycero-3-phosphate + ADP + H+.
Identifier: GO:0004143
Synonyms: diacylglycerol kinase activity (ATP)
Parent terms: is a lipid kinase activity; is a phosphotransferase activity, alcohol group as acceptor
Aspect: molecular function
Evidence codes: IEA electronic annotation

Genes annotated directly (1):
- CAGL0I09812g: enables, IEA
